Organism: Mus musculus
Source: Mouse Genome Informatics, Mammalian Phenotype annotations of single-gene genotypes

Genes whose perturbation gives this phenotype (38):
- Sstr5 (somatostatin receptor 5): Sstr5<tm1Fcb>/Sstr5<tm1Fcb> PMID:15223137
- Zfp800 (zinc finger protein 800): Zfp800<em1Mgn>/Zfp800<em1Mgn> PMID:33653874
- Insl5 (insulin-like 5): Insl5<tm1Imad>/Insl5<tm1Imad> PMID:22822165
- Neurod1 (neurogenic differentiation 1): Neurod1<tm1Mjts>/Neurod1<tm1Mjts> PMID:9308961
- Adipor2 (adiponectin receptor 2): Adipor2<tm2Dgen>/Adipor2<tm2Dgen> PMID:17068142
- Nkx2-2 (NK2 homeobox 2): Nkx2-2<tm2.1Suss>/Nkx2-2<tm2.1Suss> PMID:22056672
- Onecut1 (one cut domain, family member 1): Onecut1<tm1Flem>/Onecut1<tm1Flem> PMID:10825208
- Lep (leptin): Lep<ob>/Lep<ob> PMID:12136396; Lep<ob>/Lep<ob> PMID:11078464
- Rasgrf1 (RAS protein-specific guanine nucleotide-releasing factor 1): Rasgrf1<tm1Esn>/Rasgrf1<tm1Esn> PMID:12805218
- Fgf10 (fibroblast growth factor 10): Fgf10<tm1Ska>/Fgf10<tm1Ska> PMID:11062007
- Cacna1d (calcium channel, voltage-dependent, L type, alpha 1D subunit): Cacna1d<tm1Hssh>/Cacna1d<tm1Hssh> PMID:11581302
- Dnajc3 (DnaJ heat shock protein family (Hsp40) member C3): Dnajc3<tm8663Wcl>/Dnajc3<tm8663Wcl> PMID:15793246
- Mir375 (microRNA 375): Mir375<tm1Stf>/Mir375<tm1Stf> PMID:19289822
- Mnx1 (motor neuron and pancreas homeobox 1): Mnx1<tm1Jhk>/Mnx1<tm1Jhk> PMID:10471502; Mnx1<tm1Tmj>/Mnx1<tm1Tmj> PMID:10471501
- Glis3 (GLIS family zinc finger 3): Glis3<tm1Hiha>/Glis3<tm1Hiha> PMID:19481545; Glis3<tm1.2Chan>/Glis3<tm1.2Chan> PMID:21786021
- Dach1 (dachshund family transcription factor 1): Dach1<tm1Krs>/Dach1<tm1Krs> PMID:20869363
- Insm1 (insulinoma-associated 1): Insm1<tm1Cbm>/Insm1<tm1Cbm> PMID:16951258
- Eif2ak3 (eukaryotic translation initiation factor 2 alpha kinase 3): Eif2ak3<tm1Dron>/Eif2ak3<tm1Dron> PMID:11430819; Eif2ak3<tm1Drc>/Eif2ak3<tm1Drc> PMID:11997520
- Hnf1a (HNF1 homeobox A): Hnf1a<tm1.1Ylee>/Hnf1a<tm1.1Ylee> PMID:9566924
- Cyb5r4 (cytochrome b5 reductase 4): Cyb5r4<tm1Hfb>/Cyb5r4<tm1Hfb> PMID:15247412
- Sec61a1 (SEC61 translocon subunit alpha 1): Sec61a1<m1Gek>/Sec61a1<m1Gek> PMID:19934005
- Sec23b (SEC23 homolog B, COPII coat complex component): Sec23b<Gt(AD0407)Wtsi>/Sec23b<Gt(AD0407)Wtsi> PMID:22745161
- Wfs1 (wolframin ER transmembrane glycoprotein): Wfs1<tm1Yoka>/Wfs1<tm1Yoka> PMID:15056606
- Prf1 (perforin 1 (pore forming protein)): Prf1<tm1Sdz>/Prf1<tm1Sdz> PMID:9314549
- Pdx1 (pancreatic and duodenal homeobox 1): Pdx1<tm1Cvw>/Pdx1<+> PMID:20811152
- Ins2 (insulin II): Ins2<tm1Delt>/Ins2<tm1Jja> PMID:15587270; Ins2<Akita>/Ins2<+> PMID:35108512; Ins2<C95S>/Ins2<+> PMID:17303807
- Hprt1 (hypoxanthine phosphoribosyltransferase 1): Hprt1<tm1(Ins2-HBEGF)Herr>/Y PMID:20364121
- Irs2 (insulin receptor substrate 2): Irs2<tm1Mfw>/Irs2<tm1Mfw> PMID:14617753
- Akt2 (Akt serine/threonine kinase 2): Akt2<tm1Rsg>/Akt2<tm1Rsg> PMID:12843127
- Pcsk2 (proprotein convertase subtilisin/kexin type 2): Pcsk2<tm1Dfs>/Pcsk2<tm1Dfs> PMID:9192619
- Aqp7 (aquaporin 7): Aqp7<tm1Chan>/Aqp7<tm1Chan> PMID:17576812
- Col5a3 (collagen, type V, alpha 3): Col5a3<tm1Dgr>/Col5a3<tm1Dgr> PMID:21293061
- Pax4 (paired box 4): Pax4<tm1Pgr>/Pax4<tm1Pgr> PMID:9121556
- Betalinc1: Betalinc1<tm1Suss>/Betalinc1<tm1Suss> PMID:26944677
- Ildr2 (immunoglobulin-like domain containing receptor 2): Ildr2<W87*>/Ildr2<W87*> PMID:18654634
- Manf (mesencephalic astrocyte-derived neurotrophic factor): Manf<tm1a(KOMP)Wtsi>/Manf<tm1a(KOMP)Wtsi> PMID:24726366
- Nkx6-1 (NK6 homeobox 1): Nkx6-1<tm1Jlr>/Nkx6-1<tm1Jlr> PMID:11076772; Nkx6-1<tm1Jlr>/Nkx6-1<tm1.2Msan> PMID:23382704
- Kcnh6 (potassium voltage-gated channel, subfamily H (eag-related), member 6): Kcnh6<em1Jkya>/Kcnh6<em1Jkya> PMID:30590050

Further genes annotated to more specific terms (2):
Neurog3 Pax6

Phenotype: decreased pancreatic beta cell number
fewer than normal number of the cells of the pancreas that secrete insulin
Identifier: MP:0003339
Synonyms: decreased number of pancreatic beta cells; reduced pancreatic beta cell number
Parent terms: is a abnormal pancreatic beta cell number
Child terms with annotated genes: absent pancreatic beta cells (8)
